# synaptic transmission, dopaminergic

Organism: Homo sapiens
Source: Harmonizome dataset GO Biological Process Annotations
Set type: biological process
Association: gene-biological process associations from curated gene annotations
Measurement: association by literature curation

The process of communication from a neuron to another neuron across a synapse using the neurotransmitter dopamine. (Gene Ontology, GO_0001963)

Genes (11):
CRH DRD3 RASD2 CDK5 DRD5 DRD1 DRD4 TH HRH2 DRD2 CRHBP

Link: http://amigo.geneontology.org/amigo/term/GO:0001963
